# neurodevelopmental disorder with cardiomyopathy, spasticity, and brain abnormalities

Organism: Saccharomyces cerevisiae S288C
Source: Alliance of Genome Resources disease annotations
Evidence codes: IEA electronic annotation

An mitochondrial metabolism disease characterized by global neurodevelopmental delay, severely impaired intellectual development, poor overall growth, spasticity of the lower limbs resulting in gait difficulties, and progressive hypertrophic cardiomyopathy or cardiac developmental anomalies that has material basis in homozygous or compound heterozygous mutation in the SHMT2 gene on chromosome 12q13.3.

Associated genes (1):
- SHM2 (glycine hydroxymethyltransferase SHM2): implicated via orthology, IEA based on SHMT2 (Hsa)

Identifier: DOID:0070543
Synonyms: NEDCASB; SHMT2-RELATED CONDITION
Parent terms: is a cardiomyopathy; is a autosomal recessive disease; is a mitochondrial metabolism disease; is a Neurodevelopmental Disorders; is a Muscle Spasticity; is a amino acid metabolic disorder
